TMSB4XP1 (Homo sapiens): relations recorded in MSigDB transcription factor motif sets

TMSB4XP1 has its expression controlled by CDC5L; CUX1; HNF1A; LEF1; PAX4; POU2F1; POU3F1; TEAD1; VSX1; ZNF384.